# protein-cysteine S-acyltransferase activity

Organism: Arabidopsis thaliana
Source: Gene Ontology annotations
Aspect: molecular function
Evidence codes: IDA direct assay; IGI genetic interaction

Catalysis of the transfer of an acyl group to a sulfur atom on the cysteine of a protein molecule.

Genes annotated directly (2):
- AT3G60800 (DHHC-type zinc finger family protein): enables, IGI with AT4G22750 PMID:26160582; IDA PMID:26537563
- AT4G22750 (DHHC-type zinc finger protein): enables, IGI with AT3G60800 PMID:26160582

Further genes annotated to more specific terms (22):
AT1G69420, AT2G14255, AT2G33640, AT2G40990, AT3G04970, AT3G09320, AT3G18620, AT3G22180, AT3G26935, AT3G48760, AT3G51390, AT3G56920, AT3G56930, AT4G00840, AT4G01730, AT4G15080, AT4G24630, AT5G04270, AT5G05070, AT5G41060, AT5G50020, TIP1

Identifier: GO:0019707
Parent terms: is a acyltransferase activity, transferring groups other than amino-acyl groups; is a catalytic activity, acting on a protein
Child terms with annotated genes: protein-cysteine S-palmitoyltransferase activity (24)
